Neurodegeneration with brain iron accumulation 2b
Homo sapiens, Harmonizome dataset DISEASES Text-mining Gene-Disease Association Evidence Scores 2025

Set type: disease
Association: gene-disease associations from automated text-mining of biomedical literature
Measurement: association by text-mining

Genes (76):
- PLA2G6 (phospholipase A2 group VI)
- PANK2 (pantothenate kinase 2)
- C19orf12 (chromosome 19 open reading frame 12)
- COASY (Coenzyme A synthase)
- PANK1 (pantothenate kinase 1)
- FA2H (fatty acid 2-hydroxylase)
- ATP13A2 (ATPase cation transporting 13A2)
- DCAF17 (DDB1 and CUL4 associated factor 17)
- GTPBP2 (GTP binding protein 2)
- WDR45 (WD repeat domain 45)
- VPS35 (VPS35 retromer complex component)
- FTL (ferritin light chain)
- PANK3 (pantothenate kinase 3)
- FBXO7 (F-box protein 7)
- VPS13C (vacuolar protein sorting 13 homolog C)
- VPS26A (VPS26 retromer complex component A)
- SNCA (synuclein alpha)
- REPS1 (RALBP1 associated Eps domain containing 1)
- PNPLA8 (patatin like domain 8, phospholipase A2)
- SLC25A42 (solute carrier family 25 member 42)
- DNAJC6 (DnaJ heat shock protein family (Hsp40) member C6)
- MIPEP (mitochondrial intermediate peptidase)
- VPS13D (vacuolar protein sorting 13 homolog D)
- TMEM230 (transmembrane protein 230)
- CHCHD2 (coiled-coil-helix-coiled-coil-helix domain containing 2)
- PTRHD1 (peptidyl-tRNA hydrolase domain containing 1)
- PARK7 (Parkinsonism associated deglycase)
- AP4M1 (adaptor related protein complex 4 subunit mu 1)
- GIGYF2 (GRB10 interacting GYF protein 2)
- PLA2G5 (phospholipase A2 group V)
- PINK1 (PTEN induced kinase 1)
- POLG (DNA polymerase gamma, catalytic subunit)
- CP (ceruloplasmin)
- ANK2 (ankyrin 2)
- ANK1 (ankyrin 1)
- ZNF746 (zinc finger protein 746)
- IPPK (inositol-pentakisphosphate 2-kinase)
- PANK4 (pantothenate kinase 4 (inactive))
- LRRK2 (leucine rich repeat kinase 2)
- SYNJ1 (synaptojanin 1)
- PRKN (parkin RBR E3 ubiquitin protein ligase)
- DNAJC13 (DnaJ heat shock protein family (Hsp40) member C13)
- VPS13A (vacuolar protein sorting 13 homolog A)
- SLC25A26 (solute carrier family 25 member 26)
- SLC25A53 (solute carrier family 25 member 53)
- MPDZ (multiple PDZ domain crumbs cell polarity complex component)
- CNMD (chondromodulin)
- CALML6 (calmodulin like 6)
- CALML4 (calmodulin like 4)
- CALML3 (calmodulin like 3)
- CALML5 (calmodulin like 5)
- VPS13B (vacuolar protein sorting 13 homolog B)
- MTPAP (mitochondrial poly(A) polymerase)
- CALM3 (calmodulin 3)
- HTRA2 (HtrA serine peptidase 2)
- LRP10 (LDL receptor related protein 10)
- VPS16 (VPS16 core subunit of CORVET and HOPS complexes)
- ANK3 (ankyrin 3)
- SDHAF1 (succinate dehydrogenase complex assembly factor 1)
- DGUOK (deoxyguanosine kinase)
- PET117 (PET117 cytochrome c oxidase chaperone)
- FBXL4 (F-box and leucine rich repeat protein 4)
- SURF1 (SURF1 cytochrome c oxidase assembly factor)
- AASS (aminoadipate-semialdehyde synthase)
- PARL (presenilin associated rhomboid like)
- GALC (galactosylceramidase)
- SLC17A5 (solute carrier family 17 member 5)
- ACO2 (aconitase 2)
- PLA2G2A (phospholipase A2 group IIA)
- ARSA (arylsulfatase A)
- PET100 (PET100 cytochrome c oxidase chaperone)
- NUDT19 (nudix hydrolase 19)
- SPG11 (SPG11 vesicle trafficking associated, spatacsin)
- WIPI1 (WD repeat domain, phosphoinositide interacting 1)
- GATB (glutamyl-tRNA amidotransferase subunit B)
- TMEM65 (transmembrane protein 65)
